Hemangioma
Homo sapiens, DisGeNET, all sources

UMLS: C0018916
Class: Neoplastic Process

Score 0.3 or more (4):
PTEN IDH1 IDH2 YAP1

Score 0.1 to 0.3 (69):
- AKT1 (AKT serine/threonine kinase 1)
- GNAQ (G protein subunit alpha q)
- VHL (von Hippel-Lindau tumor suppressor)
- FLT4 (fms related receptor tyrosine kinase 4)
- FGFR1 (fibroblast growth factor receptor 1)
- MTOR (mechanistic target of rapamycin kinase)
- GLI2 (GLI family zinc finger 2)
- KRAS (KRas proto-oncogene, GTPase)
- PIK3CA (phosphatidylinositol-4,5-bisphosphate 3-kinase catalytic subunit alpha)
- BMPR1A (bone morphogenetic protein receptor type 1A)
- CALR (calreticulin)
- CTBP1 (C-terminal binding protein 1)
- ELANE (elastase, neutrophil expressed)
- FGF8 (fibroblast growth factor 8)
- GAS1 (growth arrest specific 1)
- GATA6 (GATA binding protein 6)
- GDNF (glial cell derived neurotrophic factor)
- GFI1 (growth factor independent 1 transcriptional repressor)
- HRAS (HRas proto-oncogene, GTPase)
- JAK2 (Janus kinase 2)
- LETM1 (leucine zipper and EF-hand containing transmembrane protein 1)
- MAX (MYC associated transcriptional regulator X)
- MPL (MPL proto-oncogene, thrombopoietin receptor)
- NODAL (nodal growth differentiation factor)
- NRAS (NRAS proto-oncogene, GTPase)
- PKD1 (polycystin 1, transient receptor potential channel interacting)
- CTSA (cathepsin A)
- PTCH1 (patched 1)
- RET (ret proto-oncogene)
- RIT1 (Ras like without CAAX 1)
- RPL5 (ribosomal protein L5)
- SDHB (succinate dehydrogenase complex iron sulfur subunit B)
- SDHD (succinate dehydrogenase complex subunit D)
- SHH (sonic hedgehog signaling molecule)
- SIX3 (SIX homeobox 3)
- SRP54 (signal recognition particle 54)
- CRIPTO (cripto, EGF-CFC family member)
- TFAP2A (transcription factor AP-2 alpha)
- TGIF1 (TGFB induced factor homeobox 1)
- VEGFA (vascular endothelial growth factor A)
- WHCR (Wolf-Hirschhorn syndrome)
- NSD2 (nuclear receptor binding SET domain protein 2)
- NELFA (negative elongation factor complex member A)
- ZIC2 (Zic family zinc finger 2)
- KAT6A (lysine acetyltransferase 6A)
- CNTNAP1 (contactin associated protein 1)
- DPM1 (dolichyl-phosphate mannosyltransferase subunit 1, catalytic)
- FOXH1 (forkhead box H1)
- TMEM94 (transmembrane protein 94)
- GPC6 (glypican 6)
- TCIRG1 (T cell immune regulator 1, ATPase H+ transporting V0 subunit a3)
- SEC23B (SEC23 homolog B, COPII component)
- CPLX1 (complexin 1)
- KIF1B (kinesin family member 1B)
- KDM6B (lysine demethylase 6B)
- LEMD3 (LEM domain containing 3)
- DLL1 (delta like canonical Notch ligand 1)
- CDON (cell adhesion associated, oncogene regulated)
- SUFU (SUFU negative regulator of hedgehog signaling)
- FGFRL1 (fibroblast growth factor receptor like 1)
- TET2 (tet methylcytosine dioxygenase 2)
- PHIP (PHIP subunit of CUL4-Ring ligase complex)
- AGGF1 (angiogenic factor with G-patch and FHA domains 1)
- TMEM127 (transmembrane protein 127)
- ARID1B (AT-rich interaction domain 1B)
- ANTXR1 (ANTXR cell adhesion molecule 1)
- DISP1 (dispatched RND transporter family member 1)
- CYP26C1 (cytochrome P450 family 26 subfamily C member 1)
- DIPK1A (divergent protein kinase domain 1A)

Score below 0.1, mostly text-mined (183):
HIF1A, KDR, IGF2, PROM1, SLC2A1, FGF2, TEK, ACTB, ANGPT2, CD34, PCNA, TP53, PTK2B, FLT1, SERPINF1, TGFB1, THBS1, PNPLA2, CCND1, BCL2, EPHB2, FOXO1, ID1, IGF1, IL6,
CXCL8, PECAM1, MAPK1, PTPRC, THBD, VEGFC, VIM, WT1, PDPN, COL18A1, ADAR, JAG1, AGT, AIF1, ANG, ANGPT1, XIAP, AQP1, ARR3, ATF4, BAX, BTK, TSPO, VPS51, CASP1,
CASP3, CASR, KRIT1, CD14, CDKN1C, CDKN2A, CHRM3, CLU, CXADR, DUSP5, ERG, FABP4, FOLH1, FOS, FOSB, GATA1, GNA11, HMGB1, HMGA1, FOXA2, HOXD10, HSD17B2, IFNA2, IFNG, IGF2R,
IGFBP3, IL1B, IL18, ITGB1, KRT7, LEP, LIFR, MAG, MEN1, MKI67, MMP2, MMP9, MT-CYB, MUC5AC, MYC, NOS3, NPY, NOTCH3, NPM1, NTRK1, PAM, PIGF, PIK3CB, PIK3CD, PIK3CG,
PPARG, PTPA, PRKAR1A, PTPN1, CCL2, SPG7, STAT3, TAC1, TAL1, THY1, TIMP2, TNF, TPD52, TSC1, TSC2, ZMYM2, PAX8, PDE5A, IL18R1, NRP2, HOMER1, ROCK2, GNA14, TNFSF15, NR1I3,
AKT3, EBI3, TRIM13, NDRG1, NDC80, CIB2, LYVE1, PNPLA6, DKK1, SIRT1, CIZ1, LRIT1, DKK3, C1GALT1C1, SETD2, CD274, ERVW-1, IGF2-AS, FKBP11, SCLY, EMCN, SOX18, MEG3, THSD1, MIB1,
RNF213, PORCN, TBL1XR1, SHCBP1, FYRD1, PAPLN, CYTOR, LINC00342, NEAT1, VHLL, MIR126, MIR130A, MIR132, MIR139, MIR143, MIR15A, MIR187, MIR195, MIR205, MIR342, MIR361, MIR375, MIR424, MIR501, UCA1,
CXADRP1, OIP5-AS1, SNHG16, ERVK-20, ERVK-18, CASC9, ERVK-32, H3P10
